phosphorylation
Homo sapiens, Gene Ontology annotations

The process of introducing a phosphate group into a molecule, usually with the formation of a phosphoric ester, a phosphoric anhydride or a phosphoric amide.

Identifier: GO:0016310
Parent terms: is a phosphate-containing compound metabolic process
Child terms with annotated genes: protein phosphorylation (301); lipid phosphorylation (9); carbohydrate phosphorylation (11)
Aspect: biological process
Further genes annotated only to more specific terms: 318
Evidence codes: IDA direct assay; IMP mutant phenotype; ISS sequence or structural similarity; NAS non-traceable author statement

Genes annotated directly (12):
- ALK (ALK receptor tyrosine kinase): involved in, IDA PMID:9174053
- COQ8A (coenzyme Q8A): involved in, IDA PMID:25498144; IDA PMID:27499294
- EPHA7 (EPH receptor A7): involved in, ISS
- EPHB2 (EPH receptor B2): involved in, ISS
- LIMD1 (LIM domain containing 1): involved in, IDA PMID:18439753
- MAPK3 (mitogen-activated protein kinase 3): involved in, IDA (has input RPS3) PMID:15950189
- NADK (NAD kinase): involved in, NAS PMID:11594753
- PANK3 (pantothenate kinase 3): involved in, IMP PMID:17631502; IDA PMID:20797618; IMP PMID:27555321
- PGK2 (phosphoglycerate kinase 2): involved in, NAS PMID:3453121
- SHPK (sedoheptulokinase): involved in, IDA PMID:19413330
- TNK2 (tyrosine kinase non receptor 2): involved in, IDA PMID:20333297; IDA PMID:20979614
- TOLLIP (toll interacting protein): involved in, IDA PMID:1085432
